GO term: negative regulation of turning behavior involved in mating
Species: Caenorhabditis elegans
Database: Gene Ontology annotations
Description: Any process that decreases the rate, frequency or extent of turning behavior involved in mating. Turning behavior is the sharp ventral turn performed by the male as he approaches either the hermaphrodite head or tail, whilst trying to locate his partner's vulva. Turning occurs via a sharp ventral coil of the male's tail.
Identifier: GO:0061096
Parent terms: is a regulation of turning behavior involved in mating; is a negative regulation of male mating behavior
Regulates: negatively regulates turning behavior involved in mating
Aspect: biological process
Evidence codes: IMP mutant phenotype

Genes annotated directly (7):
- flp-8 (FMRF-Like Peptide): involved in, IMP PMID:17611271
- mec-4 (Degenerin mec-4): involved in, IMP PMID:17611271
- egl-3 (Neuroendocrine convertase 2): involved in, IMP PMID:17611271
- flp-10 (FMRF-Like Peptide): involved in, IMP PMID:17611271
- eat-4 (Major facilitator superfamily (MFS) profile domain-containing protein;putative vesicular glutamate transporter eat-4): involved in, IMP PMID:17611271
- flp-20 (FMRF-Like Peptide): involved in, IMP PMID:17611271
- flp-12 (FMRF-Like Peptide): involved in, IMP PMID:17611271
